# cell-cell junction assembly (GO:0007043)

Organism: Drosophila melanogaster
Source: FlyEnrichr library GO Biological Process 2018
Set type: genes annotated to a Gene Ontology biological process

Genes (50):
aPKC arm Atpalpha bark baz bou btsz CadN2 cold Cont cora crb crim crok dlg1 Galphai Galphao GckIII Gli kirre kst kune l(2)gl Lac loco
Mcr moody Nrg nrv2 Nrx-IV nullo p120ctn Pak par-6 pasi1 pasi2 Patj pck scrib sdt shakB shg sinu Src64B Ssk Tbcd Tsf2 vari wol wun
